Organism: Bos taurus
Source: Gene Ontology annotations
Aspect: molecular function
Evidence codes: IEA electronic annotation

Genes annotated directly: enables, IEA (9):
LGR4, FSHR, GNRHR, EXTL3, LGR6, TSHR, RXFP2, LHCGR, LGR5

Further genes annotated to more specific terms (9):
- INSR
- ADIPOR2
- MCHR1
- CMKLR1
- AMHR2
- MCHR2
- IGF1R
- GPR173
- INSRR

GO term: protein-hormone receptor activity
Combining with a protein hormone to initiate a change in cell activity.
Identifier: GO:0016500
Parent terms: is a signaling receptor activity
Child terms with annotated genes: follicle-stimulating hormone receptor activity (1); luteinizing hormone receptor activity (1); gonadotropin-releasing hormone receptor activity (2); thyroid-stimulating hormone receptor activity (1); insulin receptor activity (3); melanin-concentrating hormone receptor activity (2); choriogonadotropin hormone receptor activity (1); adipokinetic hormone receptor activity (2); anti-Mullerian hormone receptor activity (1)
